Organism: Saccharomyces cerevisiae S288C
Source: Gene Ontology annotations
Aspect: biological process
Evidence codes: IDA direct assay; IMP mutant phenotype

Genes annotated directly (2):
- HSP82 (Hsp90 family chaperone HSP82): involved in, IDA PMID:17954556; IMP PMID:17954556
- SBA1 (Hsp90 cochaperone SBA1): involved in, IDA PMID:17389357; IMP PMID:17389357

GO term: positive regulation of telomere maintenance via telomerase
Any process that activates or increases the frequency, rate or extent of the addition of telomeric repeats by telomerase.
Identifier: GO:0032212
Synonyms: up regulation of telomere maintenance via telomerase activity; up-regulation of telomere maintenance via telomerase activity; upregulation of telomere maintenance via telomerase activity
Parent terms: is a regulation of telomere maintenance via telomerase; is a positive regulation of telomere maintenance via telomere lengthening; is a positive regulation of DNA biosynthetic process
Regulates: positively regulates telomere maintenance via telomerase
